Disease: Marijuana Use
Species: Homo sapiens
Database: DisGeNET, all sources
UMLS: C4316909
Class: Mental or Behavioral Dysfunction

Score below 0.1, mostly text-mined (33):
- WASF3 (WASP family member 3)
- CNR1 (cannabinoid receptor 1)
- CRP (C-reactive protein)
- DRD4 (dopamine receptor D4)
- INSRR (insulin receptor related receptor)
- CALM1 (calmodulin 1)
- CALM2 (calmodulin 2)
- CALM3 (calmodulin 3)
- KRIT1 (KRIT1 ankyrin repeat containing)
- CNR2 (cannabinoid receptor 2)
- MAPK14 (mitogen-activated protein kinase 14)
- CST3 (cystatin C)
- CYP2A6 (cytochrome P450 family 2 subfamily A member 6)
- GAD1 (glutamate decarboxylase 1)
- OXTR (oxytocin receptor)
- WAS (WASP actin nucleation promoting factor)
- BSND (barttin CLCNK type accessory subunit beta)
- NR1I2 (nuclear receptor subfamily 1 group I member 2)
- WASF1 (WASP family member 1)
- RBM14 (RNA binding motif protein 14)
- JTB (jumping translocation breakpoint)
- ARL2BP (ARF like GTPase 2 binding protein)
- KANK2 (KN motif and ankyrin repeat domains 2)
- CACYBP (calcyclin binding protein)
- AP5M1 (adaptor related protein complex 5 subunit mu 1)
- USE1 (unconventional SNARE in the ER 1)
- NBEAL1 (neurobeachin like 1)
- UBE2Z (ubiquitin conjugating enzyme E2 Z)
- CAMKMT (calmodulin-lysine N-methyltransferase)
- TP53INP1 (tumor protein p53 inducible nuclear protein 1)
- TSACC (TSSK6 activating cochaperone)
- SNORD118 (small nucleolar RNA, C/D box 118)
- RBM14-RBM4 (RBM14-RBM4 readthrough)
